Organism: Homo sapiens
Source: Enrichr library CellMarker Augmented 2021
Set type: marker genes of a cell type
Resource: http://biocc.hrbmu.edu.cn/CellMarker/

Genes (99):
ABI3, AIF1, AOAH, ARHGAP15, ARHGAP25, ARHGAP9, ARHGDIB, BIN2, C1orf162, C3AR1, CD163, CD300A, CD34, CD48, CD53, CD74, CD84, CD93, CSF1R, CSF2RB, CTSS, CYBB, CYTH4, CYTIP, DOCK8,
DOK2, ELMO1, EVI2B, F13A1, FCER1G, FCGR2B, FCGR2C, FCGR3A, FGD2, FGL2, FGR, FLI1, GAB3, GBP4, GIMAP1, GIMAP2, GIMAP4, GIMAP5, GIMAP6, GIMAP7, GIMAP8, GMFG, GPR65, HAVCR2, HCK,
HCLS1, HLA-DPA1, HLA-DPB1, HLA-DRA, ICAM2, IKZF1, IL10RA, IL16, ITGAL, ITGAM, ITGAX, ITGB2, JAML, KLHL6, LAIR1, LAPTM5, LCP2, LGALS9, LILRB2, LST1, MNDA, MPEG1, MS4A4A, MS4A6A, MS4A7,
MYO1F, NCF4, NCKAP1L, PARVG, PECAM1, PIK3CG, PLEK, PTPRC, RASAL3, RCSD1, RNASE6, SAMSN1, SASH3, SELP, SLA, SNX20, SPI1, STAB1, TAGAP, TFEC, TNFRSF1B, TYROBP, VSIG4, WDFY4

Set: Periodontal Ligament Stem cell:Periodontal Ligament
